WAY-358660
Homo sapiens, Probes & Drugs

Targets (5):
- RAB9A (RAB9A, member RAS oncogene family): biochemical pActivity 5.45
- MEN1 (menin 1): biochemical pActivity 4.7
- RORC (RAR related orphan receptor C): biochemical pActivity 4.93
- KMT2A (lysine methyltransferase 2A): biochemical pActivity 4.7
- NPC1 (NPC intracellular cholesterol transporter 1): biochemical pActivity 5.4
